overweight
Homo sapiens, Harmonizome dataset GeneRIF Biological Term Annotations

Set type: biological term
Association: gene-biological term associations from literature-supported statements describing functions of genes
Measurement: association by literature curation

Genes (123):
APOBR, NOS1AP, RARRES2, FABP4, PSMD9, SERPINA12, POMC, IL6, CLOCK, DRD4, CST3, SH2B1, LEPQTL1, PPARGC1A, PTX3, INSR, FGF21, TLR4, CNR1, VLDLR, UCP3, LHB, CRP, DPP4, EDN1,
SLC51A, SLC6A4, ADRB2, SERPINF1, IL1A, PPM1K, SHBG, PPY, NR3C1, LIPC, CETP, BRAF, ENPP1, PER2, INSIG2, MGAM, GCG, SDCCAG8, PYY, CPB2, AHSG, H2AX, RBP4, BGLAP, TNF,
ARG1, LEPR, FLT1, CD36, PKLR, ADRB1, LRP8, LEP, SERPINE1, TNFRSF1B, AMH, HNF1A, ADIPOR2, LBP, IGF1, F2, BMAL1, C3, GPX3, GAS6, ITLN1, FAAH, NPY, APOE, IL1RN,
APOC3, GHRL, GNB3, NAMPT, LPL, PNPLA3, IRS1, KLK3, PPARG, MTNR1B, CPT1A, GCKR, ESR2, RAC1, FGB, SOCS3, TAS2R38, ACP1, DDIT3, ADIPOR1, MTHFR, UCP2, SLC51B, C4A, PCSK1,
MC4R, BRCA1, APPL2, CRTC3, ADRB3, HLA-C, NMU, RETN, ACSM3, IGFBP2, FTO, BRCA2, GGT1, ACE, SIRT1, BDNF, ADIPOQ, IGF2, IL1B, SLC2A4, FABP2, CAPN10, SLC6A3
